Organism: Homo sapiens
Source: miEAA, GO Annotations indirect mature

microRNAs (22):
- hsa-let-7a-5p
- hsa-let-7c-5p
- hsa-let-7f-5p
- hsa-miR-1-3p
- hsa-miR-106a-5p
- hsa-miR-107
- hsa-miR-124-3p
- hsa-miR-125a-3p
- hsa-miR-136-5p
- hsa-miR-142-3p
- hsa-miR-146a-5p
- hsa-miR-146b-5p
- hsa-miR-149-5p
- hsa-miR-155-5p
- hsa-miR-203a-3p
- hsa-miR-223-3p
- hsa-miR-26a-5p
- hsa-miR-335-5p
- hsa-miR-365a-3p
- hsa-miR-451a
- hsa-miR-9-5p
- hsa-miR-98-5p

microRNA set: regulation of astrocyte activation (GO:0061888)
